Organism: Homo sapiens
Source: Enrichr library BioPlex 2017
Set type: proteins that physically interact with the named protein or belong to its complex
Resource: http://bioplex.hms.harvard.edu/

Genes (18):
- CELA1 (chymotrypsin like elastase 1)
- YAF2 (YY1 associated factor 2)
- PRR20E (proline rich 20E)
- SIRT6 (sirtuin 6)
- CSN1S1 (casein alpha s1)
- CBX7 (chromobox 7)
- RYBP (RING1 and YY1 binding protein)
- HAO2 (hydroxyacid oxidase 2)
- NCAPH2 (non-SMC condensin II complex subunit H2)
- CDC16 (cell division cycle 16)
- CARD8 (caspase recruitment domain family member 8)
- DCAF15 (DDB1 and CUL4 associated factor 15)
- C6orf141 (chromosome 6 open reading frame 141)
- ERP44 (endoplasmic reticulum protein 44)
- QPRT (quinolinate phosphoribosyltransferase)
- IL17RA (interleukin 17 receptor A)
- CTBP1 (C-terminal binding protein 1)
- L3MBTL1 (L3MBTL histone methyl-lysine binding protein 1)

Gene set: BCOR
